# Heart failure

Organism: Rattus norvegicus
Source: miEAA, MNDR precursor

microRNAs (17):
- rno-mir-1
- rno-mir-132
- rno-mir-133a
- rno-mir-133b
- rno-mir-181c
- rno-mir-21
- rno-mir-210
- rno-mir-212
- rno-mir-221
- rno-mir-224
- rno-mir-30a
- rno-mir-30b
- rno-mir-30e
- rno-mir-374
- rno-mir-425
- rno-mir-429
- rno-mir-499
